Organism: Homo sapiens
Source: Human Phenotype Ontology gene annotations
Further genes annotated only to more specific terms: 460

Genes with this phenotype in their diseases (7):
- APOE (apolipoprotein E): Alzheimer disease 2 (OMIM:104310)
- APP (amyloid beta precursor protein): Alzheimer disease type 1 (OMIM:104300)
- CYP27A1 (cytochrome P450 family 27 subfamily A member 1): Cerebrotendinous xanthomatosis (ORPHA:909, occasional)
- GTF2E2 (general transcription factor IIE subunit 2): trichothiodystrophy 6, nonphotosensitive (OMIM:616943)
- MPO (myeloperoxidase): Alzheimer disease type 1 (OMIM:104300)
- PLAU (plasminogen activator, urokinase): Alzheimer disease type 1 (OMIM:104300)
- TNFRSF11A (TNF receptor superfamily member 11a): Paget disease of bone 2, early-onset (OMIM:602080)

Genes in whose patients this phenotype was looked for and not seen (1):
- ITPR1 : spinocerebellar ataxia type 29 (OMIM:117360, 0/1)

Phenotype: Long-tract sign
Long-tract signs refer to symptoms that are attributable to the involvement of the long fiber tracts in the spinal cord, which connect the spinal cord to the brain and mediate spinal and motor functions. These include spasticity, hyperreflexia, and abnormal reflexes such as Babinski or Hoffman's sign. If possible, it is preferable to use the precise HPO terms for these abnormalities.
Identifier: HP:0002423
Synonyms: Long tract signs; Long-tract signs
Parent terms: is a Abnormal spinal cord physiology
Child terms with annotated genes: Abnormal pyramidal sign (463)
